# Epoprostenol sodium

Organism: Homo sapiens
Source: DSigDB
Evidence: approved drug, PubChem bioassay activity

Targets (1):
- PTGIR (prostaglandin I2 receptor)
